TMEM184C (Homo sapiens): relations recorded in curated interaction databases

TMEM184C interacts with LAMP1 (BioGRID) [PMID 35271311]; LAMP2 (BioGRID) [PMID 34079125]; LAMTOR2 (BioGRID) [PMID 35271311]; MAPRE1 (BioGRID) [PMID 35271311]; NPC1 (BioGRID) [PMID 33144569]; POLR1D (BioGRID) [PMID 35271311]; SGK1 (IntAct/BioGRID) [PMID 21988832]; STX7 (BioGRID) [PMID 35271311]; TCTN3 (IntAct/BioGRID) [PMID 26638075]; TNFRSF10C (BioGRID) [PMID 33961781].